# decreased chromatin binding during cellular response to nitrogen starvation

Organism: Schizosaccharomyces pombe
Source: PomBase single-locus phenotype annotations

A molecular function phenotype in which occurrence of chromatin binding by a gene product (usually a protein) in a mutant is decreased when the cell is subject to nitrogen starvation. The affected gene product may be encoded by the mutated gene, or by a different gene, and may normally bind DNA, protein, or both in chromatin.

Genes whose perturbation gives this phenotype (1):
- rpb1 (DNA-directed RNA polymerase II subunit Rpb1): rpb1-CTD-S2A (amino_acid_mutation, Not assayed or wild type, Chromatin immunoprecipitation experiment) PMID:20605454

Identifier: FYPO:0005050
Synonyms: decreased chromatin binding during cellular response to nitrogen depletion; decreased chromatin binding during cellular response to nitrogen deprivation; reduced chromatin binding during cellular response to nitrogen starvation
Parent terms: is a decreased chromatin binding
